ZMYND10 (Homo sapiens): relations recorded in curated interaction databases

ZMYND10 interacts with CDR1 (IntAct/BioGRID) [PMID 25416956, 32296183]; CLK1 (BioGRID) [PMID 26167880]; CYSRT1 (IntAct/BioGRID) [PMID 32296183]; EIF3M (IntAct/BioGRID) [PMID 32296183]; IFT43 (IntAct/BioGRID) [PMID 25416956, 32296183]; KRTAP10-3 (BioGRID) [PMID 25416956]; MTUS2 (IntAct/BioGRID) [PMID 32296183]; NDUFA3 (IntAct/BioGRID) [PMID 27173435]; NR0B2 (IntAct/BioGRID) [PMID 21988832]; NUTM1 (IntAct/BioGRID) [PMID 25416956, 32296183]; NUTM2F (BioGRID) [PMID 32296183]; RBM11 (IntAct/BioGRID) [PMID 32296183]; RNF181 (IntAct/BioGRID) [PMID 21988832]; SERINC1 (IntAct/BioGRID) [PMID 21988832]; SNX11 (IntAct/BioGRID) [PMID 32296183]; TBX5 (IntAct/BioGRID) [PMID 32296183]; TCF4 (IntAct/BioGRID) [PMID 32296183]; TSC22D4 (IntAct/BioGRID/HPRD) [PMID 16189514, 25416956]; WBP1 (IntAct/BioGRID) [PMID 32296183]; ZNF598 (BioGRID) [PMID 28685749].